Organism: Homo sapiens
Source: Harmonizome dataset CTD Gene-Chemical Interactions
Set type: chemical
Association: gene-chemical associations by manual literature curation
Measurement: association by literature curation

Genes (17):
CCND1, EZH2, PRKCD, AKT1, MAPK1, IL6, MAPK3, NFKB1, RELA, TP53, CDKN1B, RB1, EHMT2, SUV39H1, STAT3, PTGS2, XDH

Gene set: Phytic Acid
Link: http://ctdbase.org/detail.go?type=chem&acc=D010833
